# SM-AHNMD

Organism: Danio rerio
Source: Alliance of Genome Resources disease annotations
Evidence codes: IEA electronic annotation

Associated genes (1):
- asxl1 (ASXL transcriptional regulator 1): implicated via orthology, IEA based on ASXL1 (Hsa)

Identifier: DOID:4797
Synonyms: systemic mastocytosis with associated clonal haematological non-mast cell lineage disease; systemic mastocytosis with associated clonal, hematologic non-mast-cell lineage disease
Parent terms: is a systemic mastocytosis
